Driver genes in PANCREAS
Homo sapiens, IntOGen compendium of mutational cancer drivers

Parent terms: is a Cancer driver genes, all tumour types

Drivers (29):
- ARID1A (AT-rich interaction domain 1A): loss of function, (6% of 189 samples, HARTWIG_WGS_PANCREAS_2023)
- ATM (ATM serine/threonine kinase): loss of function, (2% of 189 samples, HARTWIG_WGS_PANCREAS_2023)
- BAP1 (BRCA1 associated deubiquitinase 1): loss of function, (2% of 189 samples, HARTWIG_WGS_PANCREAS_2023)
- CDKN2A (cyclin dependent kinase inhibitor 2A): loss of function, (14% of 189 samples, HARTWIG_WGS_PANCREAS_2023)
- CREBBP (CREB binding lysine acetyltransferase): loss of function, (4% of 189 samples, HARTWIG_WGS_PANCREAS_2023)
- DAXX (death domain associated protein): loss of function, (4% of 189 samples, HARTWIG_WGS_PANCREAS_2023)
- FAT3 (FAT atypical cadherin 3): activating, (7% of 189 samples, HARTWIG_WGS_PANCREAS_2023)
- FGFR1 (fibroblast growth factor receptor 1): activating, (1% of 189 samples, HARTWIG_WGS_PANCREAS_2023)
- GNAS (GNAS complex locus): activating, (1% of 189 samples, HARTWIG_WGS_PANCREAS_2023)
- GRIN2A (glutamate ionotropic receptor NMDA type subunit 2A): activating, (3% of 189 samples, HARTWIG_WGS_PANCREAS_2023)
- KDR (kinase insert domain receptor): activating, (3% of 189 samples, HARTWIG_WGS_PANCREAS_2023)
- KMT2C (lysine methyltransferase 2C): activating, (5% of 189 samples, HARTWIG_WGS_PANCREAS_2023)
- KMT2D (lysine methyltransferase 2D): activating, (6% of 189 samples, HARTWIG_WGS_PANCREAS_2023)
- KRAS (KRas proto-oncogene, GTPase): activating, (65% of 189 samples, HARTWIG_WGS_PANCREAS_2023)
- LRP1B (LDL receptor related protein 1B): loss of function, (10% of 189 samples, HARTWIG_WGS_PANCREAS_2023)
- MAP2K4 (mitogen-activated protein kinase kinase 4): activating, (1% of 189 samples, HARTWIG_WGS_PANCREAS_2023)
- MEN1 (menin 1): loss of function, (6% of 189 samples, HARTWIG_WGS_PANCREAS_2023)
- NPRL2 (NPR2 like, GATOR1 complex subunit): loss of function, (2% of 189 samples, HARTWIG_WGS_PANCREAS_2023)
- PREX2 (phosphatidylinositol-3,4,5-trisphosphate dependent Rac exchange factor 2): activating, (2% of 189 samples, HARTWIG_WGS_PANCREAS_2023)
- PTPN13 (protein tyrosine phosphatase non-receptor type 13): loss of function, (2% of 189 samples, HARTWIG_WGS_PANCREAS_2023)
- RB1 (RB transcriptional corepressor 1): loss of function, (2% of 189 samples, HARTWIG_WGS_PANCREAS_2023)
- RNF43 (ring finger protein 43): loss of function, (5% of 189 samples, HARTWIG_WGS_PANCREAS_2023)
- SETD2 (SET domain containing 2, histone lysine methyltransferase): loss of function, (2% of 189 samples, HARTWIG_WGS_PANCREAS_2023)
- SMAD4 (SMAD family member 4): loss of function, (13% of 189 samples, HARTWIG_WGS_PANCREAS_2023)
- SMARCA4 (SWI/SNF related BAF chromatin remodeling complex subunit ATPase 4): loss of function, (3% of 189 samples, HARTWIG_WGS_PANCREAS_2023)
- TGFBR2 (transforming growth factor beta receptor 2): loss of function, (3% of 189 samples, HARTWIG_WGS_PANCREAS_2023)
- TP53 (tumor protein p53): loss of function, (52% of 189 samples, HARTWIG_WGS_PANCREAS_2023)
- TSC2 (TSC complex subunit 2): loss of function, (5% of 189 samples, HARTWIG_WGS_PANCREAS_2023)
- ZNF521 (zinc finger protein 521): loss of function, (2% of 189 samples, HARTWIG_WGS_PANCREAS_2023)
